# positive regulation of transcription by RNA polymerase II

Organism: Pseudomonas aeruginosa PAO1
Source: Gene Ontology annotations
Aspect: biological process
Evidence codes: IBA biological aspect of ancestor

Any process that activates or increases the frequency, rate or extent of transcription from an RNA polymerase II promoter.

Genes annotated directly (2):
- PA3308 (RNA polymerase-associated protein RapA): involved in, IBA
- PA0799 (helicase): involved in, IBA

Identifier: GO:0045944
Synonyms: activation of transcription from RNA polymerase II promoter; positive regulation of transcription from Pol II promoter; positive regulation of transcription from RNA polymerase II promoter; stimulation of transcription from RNA polymerase II promoter; up regulation of transcription from RNA polymerase II promoter; up-regulation of transcription from RNA polymerase II promoter
Parent terms: is a regulation of transcription by RNA polymerase II; is a positive regulation of DNA-templated transcription
Regulates: positively regulates transcription by RNA polymerase II
